# sphingolipid floppase activity

Organism: Bos taurus
Source: Gene Ontology annotations
Aspect: molecular function
Evidence codes: IEA electronic annotation

Catalysis of the movement of a sphingolipid from the cytosolic to the exoplasmic leaflet of a membrane, using energy from the hydrolysis of ATP.

Genes annotated directly (1):
- ABCA1 (ATP binding cassette subfamily A member 1): enables, IEA

Further genes annotated to more specific terms (1):
- ABCA2 (ATP binding cassette subfamily A member 2)

Identifier: GO:0046623
Synonyms: sphingolipid flippase activity; sphingolipid floppase activity (cytosolic to exoplasmic leaflet)
Parent terms: is a sphingolipid intramembrane carrier activity; is a floppase activity
Child terms with annotated genes: ceramide floppase activity (1)
